Organism: Rattus norvegicus
Source: Rat Genome Database, Mammalian Phenotype annotations

Genes whose perturbation gives this phenotype (1):
- Kdr (kinase insert domain receptor): PMID:15258583

Further genes annotated to more specific terms (7):
Cacna1c, Chrna7, Fmr1, Gad1, Galt, Kit, Ngly1

Phenotype: abnormal spatial learning
anomaly in the ability to ascertain or acquire spatial location information in order to improve navigation or other behavior using such location cues
Identifier: MP:0001463
Synonyms: spatial learning abnormalities
Parent terms: is a abnormal learning/memory/conditioning
Child terms with annotated genes: impaired spatial learning (7)
